Organism: Mus musculus
Source: DIANA-TarBase v9

Targets supported by HITS-CLIP (7):
- Ahcyl2 (S-adenosylhomocysteine hydrolase-like 2)
- Akap13 (A kinase anchor protein 13)
- Dync1h1 (dynein cytoplasmic 1 heavy chain 1)
- Eif4b (eukaryotic translation initiation factor 4B)
- Hgs (HGF-regulated tyrosine kinase substrate)
- Sephs1 (selenophosphate synthetase 1)
- Sh3pxd2a (SH3 and PX domains 2A)

microRNA: mmu-miR-7213-5p
